Diabetes in children
Homo sapiens, Enrichr library DisGeNET

Set type: genes associated with a disease
Resource: https://www.disgenet.org

Genes (12):
EIF2AK3, GAD1, GCK, HLA-DQA1, HLA-DQB1, HNF1A, HNF4A, HSPA4, NRP1, PTPRU, REG1A, SLC25A3
